# X11-like protein binding

Organism: Mus musculus
Source: Gene Ontology annotations
Aspect: molecular function
Evidence codes: ISO sequence orthology

Binding to X11-like protein, a neuron-specific adaptor protein.

Genes annotated directly (1):
- Clstn1 (calsyntenin 1): enables, ISO

Identifier: GO:0042988
Synonyms: X11L binding
Parent terms: is a protein binding
